Relations of Homo sapiens IL3 in MSigDB transcription factor motif sets, through Pathway Commons

IL3 has its expression controlled by CBFA2T2; CBFA2T3; CEBPG; GATA1; KLF12; POU1F1; RUNX1 [PMID 10207087]; RUNX2.